Organism: Homo sapiens
Source: Enrichr library GTEx Tissues V8 2023
Set type: genes expressed above or below average in a tissue or tissue sample
Resource: https://gtexportal.org/home/

Up-regulated or higher (100):
AADACL2 ABCA12 ADGRF4 AHNAK2 ALOX12B ANXA8L1 ARSF ATP6V1C2 BPIFC C1orf74 C3orf52 CARD18 CASP14 CCL27 CD207 CDX4 CENPP CLDN1 COL17A1 COL7A1 CPA4 DCT DEGS1 DMKN DSC3
DSG1 DSP DUSP7 EPPK1 ETV3 EXPH5 GAL3ST4 GAN GATA3 GJB3 IFFO2 IL20RA IL20RB IRF6 KCNJ18 KCNK7 KLC3 KLF4 KREMEN2 KRT1 KRT14 KRT77 KRTDAP KY LAMB4
LGALS7 LGALSL LIPK LIPM LRIT2 LTB4R LYPD6B MFSD2A MLANA NIPAL4 NKPD1 OR5P2 OR5P3 OVCH2 PGLYRP4 PKP1 PLA2G4E PLA2G4F PNPLA1 POU2F3 RDH12 RORA SACK1B SACK1F SDR42E1
SERPINB12 SERPINB5 SERPINB7 SLC10A6 SLC24A5 SP6 SPTSSB STARD5 TET3 TFAP2A TFAP2C TINCR TMEM45A TNFRSF19 TNS4 TP63 TRPM1 TYR UGT3A2 WFDC5 WNT16 WNT3 XCR1 XG ZNF273

Set: Skin - Not Sun Exposed (Suprapubic) Female 40-49
